Organism: Homo sapiens
Source: GenCC gene-disease validity submissions

Genes (1):
- AIP (AHR interacting HSP90 co-chaperone): strong (autosomal dominant, Labcorp Genetics (formerly Invitae)) PMID:22720333 PMID:23321498; definitive (autosomal dominant, G2P) PMID:16728643 PMID:17244780; strong (autosomal dominant, PanelApp Australia) PMID:16728643 PMID:17360484

Disease: growth hormone secreting pituitary adenoma 1
Identifier: MONDO:0007052
